ClinVar Gene-Phenotype Associations
Organism: Homo sapiens
Source: Harmonizome
SNP-phenotype associations curated by ClinVar users from various sources

GATAD1 (Cardiomyopathy, dilated, 2b)
SCN1A (Familial hemiplegic migraine type 3)
ERCC4 (XERODERMA PIGMENTOSUM, TYPE F/COCKAYNE SYNDROME)
MYO15A (Deafness, autosomal recessive 3)
TNNI3 (Familial restrictive cardiomyopathy 1)
MSH6 (Hereditary nonpolyposis colorectal cancer type 5)
CTSC (Periodontitis, aggressive, 1)
SYNE4 (Deafness, autosomal recessive 76)
ACE (Angiotensin i-converting enzyme, benign serum increase)
ARL13B (Joubert syndrome 8)
RBCK1 (Polyglucosan body myopathy, early-onset, with or without immunodeficiency)
POLG (Mitochondrial DNA depletion syndrome 4B, MNGIE type)
RBM8A (Radial aplasia-thrombocytopenia syndrome)
XPNPEP3 (Nephronophthisis-like nephropathy 1)
DLL3 (Jarcho-Levin syndrome; A dysostosis that results_in abnormal development located_in vertebrae or located_in ribs. The bones of the spine do not develop properly, which causes them to be misshapen and abnormally joined together. (Human Disease Ontology, DOID_0050568))
ABCD1 (Addison's disease; An adrenal cortical hypofunction that is characterized by insufficient steroid hormone production by the adrenal glands. (Human Disease Ontology, DOID_13774))
AIFM1 (Charcot-Marie-Tooth disease, X-linked recessive, type 4)
ELOVL4 (Stargardt Disease 3)
ITCH (Autoimmune disease, syndromic multisystem)
CNNM2 (Hypomagnesemia 6, renal)
MVK (Mevalonic aciduria; OMIM mapping confirmed by DO. [SN]. (Human Disease Ontology, DOID_0050452))
PGAP2 (Hyperphosphatasia with mental retardation syndrome 3)
LRP4 (Syndactyly Cenani Lenz type)
SFTPB (Surfactant metabolism dysfunction, pulmonary, 1)
GAA (Glycogen storage disease type II, infantile)
TMEM237 (Joubert syndrome 14)
GLRA1 (Hyperekplexia hereditary)
FLT4 (Hereditary lymphedema type I)
XYLT1 (Desbuquois dysplasia 2)
HPGD (Pachydermoperiostosis syndrome)
